Organism: Mus musculus
Source: miEAA, GO Annotations indirect mature

microRNAs (2):
mmu-miR-9-5p, mmu-miR-149-5p

microRNA set: interleukin-33 receptor activity (GO:0002114)
